Organism: Macaca mulatta
Source: Gene Ontology annotations
Aspect: biological process
Evidence codes: IEA electronic annotation

Genes annotated directly (1):
- SLC1A1 (solute carrier family 1 member 1): involved in, IEA

Further genes annotated to more specific terms (1):
MFSD12

GO term: L-cysteine transport
The directed movement of L-cysteine into, out of or within a cell, or between cells, by means of some agent such as a transporter or pore.
Identifier: GO:0042883
Parent terms: is a sulfur amino acid transport; is a neutral amino acid transport; is a L-amino acid transport
Child terms with annotated genes: L-cysteine transmembrane transport (2)
